Gene set: Nevirapine
Species: Homo sapiens
Database: Enrichr library MAGMA Drugs and Diseases
Set type: genes mapped to variants associated with a trait
Resource: https://github.com/nybell/drugsets/tree/main/DATA/GENESETS

Genes (22):
- ABCB1 (ATP binding cassette subfamily B member 1)
- ABCC1 (ATP binding cassette subfamily C member 1 (ABCC1 blood group))
- ABCC10 (ATP binding cassette subfamily C member 10)
- ABCC2 (ATP binding cassette subfamily C member 2)
- ABCC3 (ATP binding cassette subfamily C member 3)
- ABCG2 (ATP binding cassette subfamily G member 2 (JR blood group))
- ADIPOQ (adiponectin, C1Q and collagen domain containing)
- APOB (apolipoprotein B)
- CCHCR1 (coiled-coil alpha-helical rod protein 1)
- CYP1A2 (cytochrome P450 family 1 subfamily A member 2)
- CYP2A6 (cytochrome P450 family 2 subfamily A member 6)
- CYP2B6 (cytochrome P450 family 2 subfamily B member 6)
- CYP2C19 (cytochrome P450 family 2 subfamily C member 19)
- CYP2C9 (cytochrome P450 family 2 subfamily C member 9)
- CYP2D6 (cytochrome P450 family 2 subfamily D member 6 (gene/pseudogene))
- CYP3A4 (cytochrome P450 family 3 subfamily A member 4)
- CYP3A5 (cytochrome P450 family 3 subfamily A member 5)
- HLA-DQB1 (major histocompatibility complex, class II, DQ beta 1)
- NR1I2 (nuclear receptor subfamily 1 group I member 2)
- POLR3G (RNA polymerase III subunit G)
- TCF19 (transcription factor 19)
- TRAF3IP2 (TRAF3 interacting protein 2)
